Transcription factor: KDM2A (lysine demethylase 2A)
Species: Homo sapiens
Database: ChEA3 tissue library, urinary
Content: genes co-expressed with the factor in samples of this tissue

Co-expressed genes (300):
PACS1, ANKRD13D, GRK2, MTCL2, MAU2, MYO9B, MADD, TNK2, PHF2, ZZEF1, PLXNA3, SEC16A, SSH3, ARID1A, MLLT6, PPARD, STK38, B4GALT1, CREBBP, PCNX3, ABCC10, NBEAL2, GRHL2, JMJD7-PLA2G4B, MIDEAS,
ESRP2, NUMA1, NCOA6, EP300, ATP9A, ARHGEF7, TET3, EP400, MYD88, TACSTD2, TEAD3, SIN3B, MAPK13, NHSL3, UNC13D, ST14, MAVS, PIK3C2B, TAF4, RANBP10, PRKD2, SLC9A1, RUBCN, FAM193A, MARF1,
KIAA1217, RXRA, RALGAPB, MARK2, ARHGEF11, RUNX1, MICALL2, GATA3, ZFYVE26, MED12, LDLRAD4, TRAPPC9, FOSL2, RABGAP1, NOTCH3, RCOR1, MRTFB, PTPRF, ARHGAP23, N4BP1, TMC6, ESRP1, MROH1, C6orf132, HDAC7,
DVL3, RAF1, CDH1, KMT2C, SPINK4, RGL2, SIPA1L1, AP1G2, MRTFA, ZNF592, STK35, DLG5, STAT2, SLC37A2, CHD2, SEPTIN9, IQSEC1, ARHGAP27, GALNS, CCDC88C, EHMT1, CHD3, RREB1, UBR4, BCL9L,
OSBPL2, PKD1, SSH1, SYVN1, WIPF2, CTNND1, STK24, UBE3B, TRIM62, SLC35E2B, ADNP, H6PD, CDC42BPG, CICP14, SIDT2, TRERF1, NFX1, SGPL1, ETV6, PHF12, PSD4, CDK13, SACK1H, ACSL5, LPAR2,
CHD6, ADAM8, MYH14, SRMS, TSPAN14, RP11-188C12.2, PACS2, CRYBG2, BICRAL, MAML3, MAML1, SPIDR, EHBP1L1, DTX2, ARID1B, FNDC11, UBR5, ARHGAP32, NFAT5, KMT2D, FAM111A, PTPRS, CLDN9, WASF2, RP11-432L12.1,
CUL9, SYNGAP1, SRRM2, GMIP, PRRC2B, TRRAP, ZNF862, SYNRG, SETD5, BICDL2, PTK6, TRANK1, SLC9A8, ZNF266, ZSWIM4, PTPN23, LPAR5, KRT7, AHR, RP11-958N24.1, NAGK, MROH6, BICRA, AAK1, RP11-356I18.1,
ZMIZ1, HTT, ALOX15, EMP2, CST6, GRHL3, UVSSA, HYDIN2, CAPN1, TEP1, NPIPA1, PPFIA1, RAI1, ZBTB7C, OBSCN, KANSL1, CMIP, BAZ2A, RP11-1212A22.1, LARP4B, DEF6, HELZ2, ACKR2, RARG, GTF2IRD1,
PLEKHM1, CASZ1, SNX33, AC093162.5, VPS13B, LRCH4, KDM5D, HIVEP1, ZMIZ2, FOXA1, RERE, IQANK1, KHNYN, PIEZO1, INPP4A, ZKSCAN1, GAB2, DTX4, KAT6A, GS1-124K5.2, TBC1D5, EVPL, MLXIP, CACNB3, TANC1,
PCGF3, DOCK6, DTX2P1, RNF223, TCIRG1, ARHGAP35, SPDYE3, CDC42BPB, SUN1, SIK3, B3GNT3, ATG2A, KDM4B, DIDO1, CNKSR1, TNRC18, ANKS1A, CCDC57, RNF24, OR7E108P, CRH, NCOA2, FNBP1, MAP3K8, CSRNP2,
NYNRIN, GPR149, CDK19, ARFGEF2, RAB15, TBC1D8, ERN1, KDM3A, STX16-NPEPL1, SMAD3, NCOA3, PAN3, VPS13D, KLC1, MKNK1, XRRA1, DUSP4, EXOC4, MAML2, ZNF558, SYTL2, MUC4, MTF1, TNFRSF21, TRAK1,
PNPLA2, C6orf62, SERINC2, SZT2, BCL6, NOL6, HDAC4, SLC35E1, PTPN6, PABPC1L, INS-IGF2, TMEM63A, SMG6, ATP2A2, GAK, PLEKHG1, SMG1, AC003989.4, TRIM66, FAM53B, AGO4, CLEC16A, WDR20, WNT10A, FLNB
